# odorant discrimination defective

Organism: Caenorhabditis elegans
Source: WormBase phenotype annotations

Animals fail to discriminate between distinct odorants.

Genes whose perturbation gives this phenotype (2):
- arr-1 (Beta-arrestin arr-1): (allele) WBPaper00064309
- grk-1 (G protein-coupled receptor kinase 1): (allele) WBPaper00064309

Identifier: WBPhenotype:0001501
Parent terms: is a odorant chemosensory response variant
